Organism: Homo sapiens
Source: Enrichr library Rare Diseases GeneRIF ARCHS4 Predictions
Set type: genes associated with a disease
Resource: https://www.ncbi.nlm.nih.gov/gene/about-generif

Genes (200):
SERPINH1, HCN4, FZD2, SMCP, ZNF462, TPD52L3, CECR2, SEPTIN10, AKAP4, PTPN14, SBF2, NID2, RAI14, ENAH, IGDCC3, PRKDC, HNRNPA1, C15orf40, DAG1, MRC2, PTPRG, LOXL1, SH3PXD2B, GPR176, TEX44,
LAMC1, LRP2, VGLL3, TJP1, GREB1L, TRIM42, TAGLN, ALDH7A1, TCF7L1, BCL9, SMO, RP11-1023L17.2, NSD2, C21orf140, TENM3, ZNF618, FBN3, ZNF445, PODXL, YLPM1, GPX8, PAWR, SMARCC1, MEX3D, IPO5,
USP49, WWC2, FRAS1, KDM1A, MPDZ, FXR1, OTX2, ACVR2B, SVEP1, TRIM71, MFGE8, SDK2, BMPR1A, PIK3C2A, FSTL1, ADGRL2, MYH10, PRM2, LIN28A, PTPRS, DOCK1, ADAM12, FZD7, VCL, SALL2,
AFAP1, SPATA31C1, LRTM3, KIAA1328, SFRP1, KIRREL1, LRRC37A4P, COL4A6, ATXN3, PRTG, PXDN, PGK2, CRISP2, COLEC12, ZNF608, FBN1, COL4A5, LGR4, DBN1, ACACA, UBN2, TMEM98, IGF2BP2, GPC4, MACROH2A2,
COL5A2, FGFR1, RP11-384K6.6, CHD7, SEPTIN11, TRMT5, GULP1, SSC5D, TICRR, FIGNL2, GTF2IP12, TEAD2, RASEF, TEAD1, WDR27, LRP6, U51561.1, FSCB, CCDC14, NECTIN3, COL1A2, PTK7, RGS22, AFDN, NSD1,
SPPL2C, KIF7, COL11A1, RP11-98J23.1, HMGA2, PAPPA, CKAP4, GIGYF2, UBQLNL, HSFY1P1, GLI2, NINL, NEO1, POU2F1, ADAMTS12, LRRN1, IL17RD, COL5A1, TCP11, DHX57, SCARF2, LAMA1, ANO2, LIN28B, CKAP5,
CCDC188, P3H1, MDK, COL26A1, MDN1, LIG3, ARID3B, RCOR2, CREB3L1, WTIP, TET1, PLEKHG4B, SHROOM3, IGF2BP1, ASAP3, C3orf22, TEAD3, DPY19L3, NXN, P3H3, VANGL2, COL6A1, EFEMP2, LOXL2, PLEKHA8,
CACHD1, CDH11, RP11-249L12.1, RP11-124L9.2, CBX5, TRIM24, ZNF532, CBX2, FKBP10, NFATC4, SPATA31A1, ODF1, LAMB1, CDH2, SEMA6A, KDM5B, FERMT2, GLI3, ADAMTS7, SPATA31A5, ACSBG2, MEST, PTPN13, ARHGAP28, GJC1

Gene list: Diencephalic syndrome
